# 5-phosphoribose 1-diphosphate biosynthetic process

Organism: Sus scrofa
Source: Gene Ontology annotations
Aspect: biological process
Evidence codes: IBA biological aspect of ancestor; IEA electronic annotation

The chemical reactions and pathways resulting in the formation of 5-phosphoribose 1-diphosphate, also known as 5-phosphoribosyl-1-pyrophosphate.

Genes annotated directly (2):
- PRPS2 (phosphoribosyl pyrophosphate synthetase 2): involved in, IBA; IEA
- PRPS1 (phosphoribosyl pyrophosphate synthetase 1): involved in, IBA; IEA

Identifier: GO:0006015
Synonyms: 5-phosphoribose 1-diphosphate anabolism; 5-phosphoribose 1-diphosphate biosynthesis; 5-phosphoribose 1-diphosphate formation; 5-phosphoribose 1-diphosphate synthesis; 5-phosphoribosyl-1-pyrophosphate biosynthesis; 5-phosphoribosyl-1-pyrophosphate biosynthetic process
Parent terms: is a ribose phosphate biosynthetic process; is a 5-phosphoribose 1-diphosphate metabolic process
